# CAGAGGU

Organism: Homo sapiens
Source: miEAA, miRBase Seed family mature

microRNAs (1):
- hsa-miR-4257
